# Hydrops Fetalis, Non-Immune

Organism: Homo sapiens
Source: Harmonizome dataset DisGeNET Gene-Disease Associations
Set type: disease
Association: gene-disease associations curated from genetic association studies
Measurement: genetic association by data aggregation from genome-wide association and other genetic association studies

Genes (49):
- AARS2 (alanyl-tRNA synthetase 2, mitochondrial)
- ACKR3 (atypical chemokine receptor 3)
- ADRA1A (adrenoceptor alpha 1A)
- ADRA2B (adrenoceptor alpha 2B)
- AFP (alpha fetoprotein)
- ALG1 (ALG1 chitobiosyldiphosphodolichol beta-mannosyltransferase)
- ALG8 (ALG8 alpha-1,3-glucosyltransferase)
- ALG9 (ALG9 alpha-1,2-mannosyltransferase)
- ASAH1 (N-acylsphingosine amidohydrolase 1)
- BRS3 (bombesin receptor subtype 3)
- C1orf105 (chromosome 1 open reading frame 105)
- CALCRL (calcitonin receptor like receptor)
- CARS2 (cysteinyl-tRNA synthetase 2, mitochondrial)
- CCBE1 (collagen and calcium binding EGF domains 1)
- CHRNA1 (cholinergic receptor nicotinic alpha 1 subunit)
- COG6 (component of oligomeric golgi complex 6)
- COL1A1 (collagen type I alpha 1 chain)
- COL1A2 (collagen type I alpha 2 chain)
- CTSA (cathepsin A)
- CXCR6 (C-X-C motif chemokine receptor 6)
- CYP21A2 (cytochrome P450 family 21 subfamily A member 2)
- EDNRA (endothelin receptor type A)
- EPHB4 (EPH receptor B4)
- FZD6 (frizzled class receptor 6)
- GALNT14 (polypeptide N-acetylgalactosaminyltransferase 14)
- GATA1 (GATA binding protein 1)
- GBA1 (glucosylceramidase beta 1)
- GPR42 (G protein-coupled receptor 42)
- GUSB (glucuronidase beta)
- HBA1 (hemoglobin subunit alpha 1)
- HBA2 (hemoglobin subunit alpha 2)
- LBR (lamin B receptor)
- LPAR2 (lysophosphatidic acid receptor 2)
- MGAT2 (alpha-1,6-mannosyl-glycoprotein 2-beta-N-acetylglucosaminyltransferase)
- MYOM1 (myomesin 1)
- NEB (nebulin)
- NEU1 (neuraminidase 1)
- PIEZO1 (piezo type mechanosensitive ion channel component 1 (Er blood group))
- PIGC (phosphatidylinositol glycan anchor biosynthesis class C)
- PMM2 (phosphomannomutase 2)
- RASA1 (RAS p21 protein activator 1)
- RPS19 (ribosomal protein S19)
- SOX18 (SRY-box transcription factor 18)
- SSTR4 (somatostatin receptor 4)
- THBS1 (thrombospondin 1)
- THSD1 (thrombospondin type 1 domain containing 1)
- TMEM151B (transmembrane protein 151B)
- UBN1 (ubinuclein 1)
- UROS (uroporphyrinogen III synthase)

Link: https://www.disgenet.org/browser/0/1/0/C0455988
